Ovarian Fibromata
Homo sapiens, DisGeNET, all sources

UMLS: C0149951
Class: Neoplastic Process

Score 0.1 to 0.3 (3):
- PTCH1 (patched 1)
- PTCH2 (patched 2)
- SUFU (SUFU negative regulator of hedgehog signaling)

Score below 0.1, mostly text-mined (3):
MKI67, MIB1, MUC16
